# regulation of meiosis I spindle assembly checkpoint

Organism: Bos taurus
Source: Gene Ontology annotations
Aspect: biological process
Evidence codes: ISS sequence or structural similarity

Any process that modulates the frequency, rate or extent of the meiosis I spindle assembly checkpoint.

Genes annotated directly (1):
- ZWINT (ZW10 interacting kinetochore protein): involved in, ISS

Identifier: GO:1905325
Parent terms: is a regulation of meiosis I; is a regulation of spindle checkpoint; is a regulation of metaphase/anaphase transition of meiotic cell cycle
Regulates: regulates meiosis I spindle assembly checkpoint signaling
